Organism: Homo sapiens
Source: Harmonizome dataset TISSUES Text-mining Tissue Protein Expression Evidence Scores
Set type: tissue
Association: protein-tissue associations from automated text-mining of biomedical literature
Measurement: association by text-mining

Genes (42):
- PNMT (phenylethanolamine N-methyltransferase)
- PROX1 (prospero homeobox 1)
- QRSL1 (glutaminyl-tRNA amidotransferase subunit QRSL1)
- AKAP5 (A-kinase anchoring protein 5)
- RUNX1 (RUNX family transcription factor 1)
- DBH (dopamine beta-hydroxylase)
- EGFL7 (EGF like domain multiple 7)
- FLT4 (fms related receptor tyrosine kinase 4)
- SOX18 (SRY-box transcription factor 18)
- GIPC1 (GIPC PDZ domain containing family member 1)
- GATA2 (GATA binding protein 2)
- ADCYAP1 (adenylate cyclase activating polypeptide 1)
- EPHB1 (EPH receptor B1)
- MEIS1 (Meis homeobox 1)
- RASGRP1 (RAS guanyl releasing protein 1)
- WNK1 (WNK lysine deficient protein kinase 1)
- FOXC2 (forkhead box C2)
- NRP2 (neuropilin 2)
- EPHB4 (EPH receptor B4)
- CTH (cystathionine gamma-lyase)
- EPHB2 (EPH receptor B2)
- CALCRL (calcitonin receptor like receptor)
- STC1 (stanniocalcin 1)
- NECTIN1 (nectin cell adhesion molecule 1)
- EPHB3 (EPH receptor B3)
- SMO (smoothened, frizzled class receptor)
- RUNX3 (RUNX family transcription factor 3)
- CFD (complement factor D)
- KDR (kinase insert domain receptor)
- TH (tyrosine hydroxylase)
- NRP1 (neuropilin 1)
- PON1 (paraoxonase 1)
- RAG1 (recombination activating 1)
- RAG2 (recombination activating 2)
- CBS (cystathionine beta-synthase)
- PTCH1 (patched 1)
- CDH5 (cadherin 5)
- MBTPS1 (membrane bound transcription factor peptidase, site 1)
- PYY (peptide YY)
- POMC (proopiomelanocortin)
- NOS3 (nitric oxide synthase 3)
- VEGFA (vascular endothelial growth factor A)

Gene set: posterior cardinal vein
Any of the major drainage channels from the caudal part of an embryo. (BRENDA Tissue and Enzyme Source Ontology, BTO_0004386)
